WP391 Mitochondrial Gene Expression
Homo sapiens, miEAA, miRWalk Pathways mature

microRNAs (58):
hsa-let-7a-5p hsa-let-7b-5p hsa-let-7f-5p hsa-miR-1-3p hsa-miR-103a-3p hsa-miR-10a-5p hsa-miR-122-5p hsa-miR-124-3p hsa-miR-125a-5p hsa-miR-125b-5p hsa-miR-1296-5p hsa-miR-133a-3p hsa-miR-137-3p hsa-miR-145-5p hsa-miR-149-5p hsa-miR-155-5p hsa-miR-15a-3p hsa-miR-16-5p hsa-miR-182-5p hsa-miR-183-5p hsa-miR-186-5p hsa-miR-18a-5p hsa-miR-192-5p hsa-miR-193b-3p hsa-miR-200b-3p
hsa-miR-203a-3p hsa-miR-21-5p hsa-miR-215-5p hsa-miR-218-5p hsa-miR-22-3p hsa-miR-222-3p hsa-miR-23a-3p hsa-miR-23b-3p hsa-miR-26a-5p hsa-miR-26b-5p hsa-miR-27a-3p hsa-miR-296-3p hsa-miR-29b-3p hsa-miR-30a-5p hsa-miR-30b-5p hsa-miR-30e-5p hsa-miR-320a-3p hsa-miR-335-5p hsa-miR-34a-5p hsa-miR-34b-5p hsa-miR-378a-5p hsa-miR-421 hsa-miR-423-3p hsa-miR-423-5p hsa-miR-425-3p
hsa-miR-425-5p hsa-miR-484 hsa-miR-615-3p hsa-miR-625-5p hsa-miR-7-5p hsa-miR-92a-3p hsa-miR-98-5p hsa-miR-99b-5p
